# FAM171A2

Organism: Homo sapiens
Source: miEAA, NPInter mature

microRNAs (2):
hsa-miR-106b-3p hsa-miR-744-3p
